Organism: Caenorhabditis elegans
Source: Gene Ontology annotations
Aspect: molecular function
Further genes annotated only to more specific terms: 365
Evidence codes: IBA biological aspect of ancestor; IDA direct assay; IEA electronic annotation

Genes annotated directly (5):
- aqp-1 (Aquaporin): enables, IDA PMID:17229810; IEA
- aqp-3 (Aquaporin-3): enables, IDA PMID:17229810; IEA
- ced-9 (Apoptosis regulator ced-9): enables, IBA
- spp-5 (Saposin B-type domain-containing protein): enables, IDA PMID:19818806
- T18D3.9 (Mitochondrial inner membrane protein Mpv17): enables, IBA

Genes annotated directly: enables, IEA (7):
aqp-12, aqp-2, aqp-4, aqp-5, aqp-6, aqp-7, aqp-8

GO term: channel activity
Enables the energy-independent facilitated diffusion of a solute through a transmembrane aqueous pore or channel. Stereospecificity is not exhibited but this transport may be specific for a particular molecular species or class of molecules.
Identifier: GO:0015267
Synonyms: channel/pore class transporter activity; nonselective channel activity
Parent terms: is a passive transmembrane transporter activity
Child terms with annotated genes: monoatomic ion channel activity (331); ammonium channel activity (6); water channel activity (12); glycerol channel activity (5); wide pore channel activity (25); gated channel activity (241); narrow pore channel activity (46); bicarbonate channel activity (1)
